Organism: Homo sapiens
Source: Harmonizome dataset HMDB Metabolites of Enzymes
Set type: metabolite
Association: protein-metabolite associations by manual literature curation
Measurement: association by literature curation

Genes (34):
APOA5, PLB1, DGAT1, PNPLA4, APOA1, LIPA, P4HB, DGAT2, MOGAT2, CES1, PNLIP, PNLIPRP2, MTTP, LIPG, PNLIPRP1, APOE, CETP, MOGAT3, APOB, CEL, LPL, CPT2, APOA4, LIPF, MOGAT1,
SLC27A1, CD36, LIPC, LIPE, MGLL, APOC3, PNPLA3, CPT1B, CPT1A

Set: TG(18:3(6Z,9Z,12Z)/22:1(13Z)/18:3(9Z,12Z,15Z))
Link: http://www.hmdb.ca/metabolites/HMDB53034
